Organism: Pseudomonas aeruginosa PAO1
Source: Gene Ontology annotations
Aspect: molecular function
Evidence codes: IBA biological aspect of ancestor; IEA electronic annotation

Genes annotated directly (1):
- PA4392 (hypothetical protein): enables, IBA

Genes annotated directly: enables, IEA (6):
- dinB (DNA polymerase IV)
- mfd (transcription-repair coupling factor)
- mutM (formamidopyrimidine-DNA glycosylase)
- mutS (DNA mismatch repair protein MutS)
- radA (DNA repair protein RadA)
- recA (recombinase A)

Further genes annotated to more specific terms (3):
alkA mutY PA4634

GO term: damaged DNA binding
Binding to damaged DNA.
Identifier: GO:0003684
Parent terms: is a DNA binding
Child terms with annotated genes: alkylated DNA binding (1); oxidized DNA binding (1); DNA-(abasic site) binding (1)
